Kallmann syndrome
Rattus norvegicus, Rat Genome Database disease ontology annotations

A hypogonadotropic hypogonadism with a defective sense of smell (anosmia or hyposmia).

Identifier: DOID:3614
Synonyms: anosmic hypogonadism; anosmic hypogonadisms; anosmic idiopathic hypogonadotropic hypogonadism; De Morsier-Kallman's syndrome; dysplasia olfactogenitalis of De Morsier; familial hypogonadism with anosmia
Parent terms: is a hypogonadotropic hypogonadism; is a syndrome; is a genetic disease; is a 46, XY Disorders of Sex Development
Child terms with annotated genes: hypogonadotropic hypogonadism 4 with or without anosmia (1); hypogonadotropic hypogonadism 2 with or without anosmia (2); hypogonadotropic hypogonadism 3 with or without anosmia (1); hypogonadotropic hypogonadism 1 with or without anosmia (1); Hypogonadotropic Hypogonadism and Anosmia, Autosomal Dominant (1)
Evidence codes: ISO sequence orthology; ISS sequence or structural similarity

Genes annotated directly (8):
- Sox10 (SRY-box transcription factor 10): ISO PMID:23643381; ISS from MouseDO
- Fgfr1 (Fibroblast growth factor receptor 1): ISO from CTD; ISO from ClinVar PMID:25741868
- Spry4 (sprouty RTK signaling antagonist 4): ISO from ClinVar PMID:25741868
- Sra1 (steroid receptor RNA activator 1): ISO from ClinVar
- Tcf12 (transcription factor 12): ISO from ClinVar PMID:25741868
- Pnpla6 (patatin like domain 6, lysophospholipase): ISO from ClinVar PMID:25741868
- Wdr11 (WD repeat domain 11): ISS from MouseDO
- Wfdc17 (WAP four-disulfide core domain 17): ISO from CTD; ISO from ClinVar PMID:11297579

Genes annotated directly: ISO from CTD (4):
Chd7, Fgf8, Prok2, Prokr2
